GO term: transmembrane transport
Species: Candida dubliniensis CD36
Database: Gene Ontology annotations
Description: The process in which a solute is transported across a lipid bilayer, from one side of a membrane to the other.
Identifier: GO:0055085
Synonyms: membrane transport
Parent terms: is a transport; is a cellular process
Child terms with annotated genes: amino acid transmembrane transport (3); nucleotide-sugar transmembrane transport (2); polyol transmembrane transport (1); monoatomic ion transmembrane transport (41); vacuolar transmembrane transport (5); phosphate ion transmembrane transport (2); vitamin transmembrane transport (2); oligopeptide transmembrane transport (3); azole transmembrane transport (2); xenobiotic export from cell (7); cytosol to endoplasmic reticulum transport (2); protein transmembrane transport (1); urea transmembrane transport (5); phytochelatin transmembrane transport (1); ammonium transmembrane transport (2); purine-containing compound transmembrane transport (1); import across plasma membrane (11); export across plasma membrane (12); cytosol to Golgi apparatus transport (1); nucleoside transmembrane transport (2); nucleotide transmembrane transport (1); carboxylic acid transmembrane transport (6); mitochondrial transmembrane transport (1)
Aspect: biological process
Evidence codes: IEA electronic annotation

Genes annotated directly: acts upstream of or within, IEA (206):
CD36_61510, HGT4, ATM1, FCY24, CD36_08690, CD36_00780, CD36_28610, CD36_34690, MDR1, TPO2, HGT3, PXA2, CD36_80360, CD36_71700, DAL7, CD36_86680, CD36_61640, CD36_12500, CD36_21860, CD36_62000, CD36_15500, AGP2, CD36_87710, CD36_71350, CD36_70030,
POR1, ALP1, CD36_28770, HGT2, CD36_43440, HGT18, CD36_09590, CD36_10040, AAP1, HIP1, TPO3, CD36_23410, DUR7, HGT9, CD36_23690, MDL1, CD36_28940, CD36_00250, UGA6, CD36_31720, HGT20, JEN2, SFC1, CD36_04710, HNM1,
HGT14, PUT4, GAP1, CD36_25560, YMC2, TOM40, TRK1, CD36_71810, CD36_83410, CD36_12200, CD36_85360, HOL1, OAC1, SSY1, MDL2, TPO5, CD36_71400, NAG3, CD36_64780, HGT17, HGT7, CD36_73830, CD36_16990, XUT1, CD36_34870,
CD36_27190, PTR2, CD36_27200, LYP1, HGT16, OPT7, CD36_17330, NHX1, TNA1, PXA1, CD36_20870, MRS2, HST6, MAL31, CD36_35550, GIT4, GAP4, OPT5, CD36_43900, CD36_42400, GNP3, CD36_45680, MUP1, CD36_23610, CD36_17580,
CD36_84300, CD36_83190, CD36_35530, CD36_17370, HUT1, CD36_26350, CD36_16960, SIT1, ZRT2, DUR3, CD36_43920, CD36_70590, QDR2, PHO84, MTE1, CD36_06530, DUR4, GIT3, CD36_62940, GAP5, CD36_65460, CDR2, CD36_72100, CD36_33100, CD36_08930,
CD36_71750, CD36_53660, SGE1, GAP6, CD36_40870, CD36_71800, CD36_08700, CD36_05670, OPT6, ITR1, CAN1, MIR1, DAL8, CDR11, ALR1, SNQ2, DIP5, OPT4, YOR1, FGR2, ZRT101, HGT6, SSU1, CD36_35440, HGT1,
CD36_33830, HGT19, MRS4, CCH1, CD36_28410, PHO87, CD36_35020, NAG4, HGT8, CD36_26230, ECM3, CD36_01590, CD36_30820, YVC1, HGT12, LEU5, GAP2, CD36_61900, JEN1, CD36_27970, FCY21, HGT5, MLT1, CD36_83050, CD36_18810,
CD36_15510, AGC1, YMC1, CD36_52870, CAN3, HOL4, HGT13, CDR3, MNR2, FCY23, DUR32, MTM1, DAL9, CD36_06090, CD36_34960, PTR22, DUR35, CD36_09740, CDR1, CD36_64080, FLU1, CD36_32750, TPO4, ARG11, GPT1,
FCY2, CD36_12050, GIT2, PHO91, GEF2, NUP

Further genes annotated to more specific terms (46):
- ATP1 (F1F0 ATP synthase subunit alpha)
- ATP2 (F1F0 ATP synthase subunit beta)
- AVT4 (Avt4p)
- CD36_06750 (uncharacterized protein)
- CD36_10080 (H(+)-transporting V0 sector ATPase subunit e)
- CD36_12170 (H(+)-transporting V0 sector ATPase subunit d)
- CD36_12320 (H(+)-transporting V0 sector ATPase subunit c'')
- CD36_19100 (DNA-binding ATPase)
- CD36_23670 (Cu/Pi carrier)
- CD36_40200 (ammonium transporter)
- CD36_40730 (nucleoside transmembrane transporter)
- CD36_45930 (uncharacterized protein)
- CD36_46230 (metal cation transporter)
- CD36_64604 (aspartate/glutamate transporter)
- CD36_70480 (fluoride transporter)
- CNH1 (Cnh1p)
- CNT (Cntp)
- CTR1 (high-affinity Cu transporter)
- CTR2 (low-affinity Cu transporter)
- CUP5 (H(+)-transporting V0 sector ATPase subunit c)
- ENA2 (Na(+)-exporting P-type ATPase)
- FLC2 (flavin adenine dinucleotide transporter)
- FRP1 (Frp1p)
- FTH2 (Fth2p)
- FTR1 (high-affinity iron permease)
- FTR2 (Ftr2p)
- HAK1 (Hak1p)
- MID1 (Mid1p)
- PET9 (ADP/ATP carrier protein)
- PEX7 (Pex7p)
- PMA1 (H(+)-exporting P2-type ATPase)
- PMC1 (calcium-transporting ATPase)
- PMR1 (Ca(2+)/Mn(2+)-transporting P-type ATPase)
- SLY41 (Sly41p)
- SMF12 (divalent metal ion transporter)
- STV1 (Stv1p)
- TOK1 (Tok1p)
- VMA10 (H(+)-transporting V1 sector ATPase subunit G)
- VMA11 (H(+)-transporting V0 sector ATPase subunit c')
- VMA13 (H(+)-transporting V1 sector ATPase subunit H)
- VMA2 (H(+)-transporting V1 sector ATPase subunit B)
- VMA4 (H(+)-transporting V1 sector ATPase subunit E)
- VMA5 (H(+)-transporting V1 sector ATPase subunit C)
- VMA7 (H(+)-transporting V1 sector ATPase subunit F)
- VPH1 (H(+)-transporting V0 sector ATPase subunit a)
- YCF1 (ATP-binding cassette glutathione S-conjugate transporter)
